# congenital myasthenic syndrome 4C

Organism: Mus musculus
Source: Alliance of Genome Resources disease annotations
Evidence codes: IEA electronic annotation; TAS traceable author statement

A congenital myasthenic syndrome characterized by autosomal recessive inheritance of postsynaptic neuromuscular junction defects, early-onset muscle weakness, and low amplitude of the miniature endplate potential and current that has material basis in homozygous or compound heterozygous mutation in the CHRNE gene on chromosome 17p13.

Associated genes (1):
- Chrne (cholinergic receptor, nicotinic, epsilon polypeptide): implicated, TAS (Chrne<tm1Vwi>) PMID:10998094 | implicated via orthology, IEA based on CHRNE (Hsa)

Identifier: DOID:0110679
Synonyms: CMS1D; CMS4C; CMS Id; congenital myasthenic syndrome 4C, associated with acetylcholine receptor deficiency; congenital myasthenic syndrome associated with acetylcholine receptor deficiency; congenital myasthenic syndrome type Id
Parent terms: is a autosomal recessive disease; is a congenital myasthenic syndrome 4
